Organism: Homo sapiens
Source: Harmonizome dataset DISEASES Text-mining Gene-Disease Association Evidence Scores
Set type: disease
Association: gene-disease associations from automated text-mining of biomedical literature
Measurement: association by text-mining

Genes (65):
- MUC1 (mucin 1, cell surface associated)
- CEACAM7 (CEA cell adhesion molecule 7)
- KRAS (KRas proto-oncogene, GTPase)
- NRAS (NRAS proto-oncogene, GTPase)
- INSM1 (INSM transcriptional repressor 1)
- HRAS (HRas proto-oncogene, GTPase)
- MUC2 (mucin 2, oligomeric mucus/gel-forming)
- SMAD4 (SMAD family member 4)
- TP53 (tumor protein p53)
- ALDH1A2 (aldehyde dehydrogenase 1 family member A2)
- CLDN18 (claudin 18)
- GLRX (glutaredoxin)
- ARG2 (arginase 2)
- HIF3A (hypoxia inducible factor 3 subunit alpha)
- HDGF (heparin binding growth factor)
- MON1A (MON1 vesicular trafficking associated A)
- CCNE2 (cyclin E2)
- MUC5B (mucin 5B, oligomeric mucus/gel-forming)
- TGM2 (transglutaminase 2)
- KRT20 (keratin 20)
- LTBR (lymphotoxin beta receptor)
- NEUROG3 (neurogenin 3)
- NME1 (NME/NM23 nucleoside diphosphate kinase 1)
- KRT17 (keratin 17)
- SERPINA2 (serpin family A member 2 (gene/pseudogene))
- CDKN2A (cyclin dependent kinase inhibitor 2A)
- CA9 (carbonic anhydrase 9)
- CDX2 (caudal type homeobox 2)
- TYMP (thymidine phosphorylase)
- HIF1A (hypoxia inducible factor 1 subunit alpha)
- CEACAM8 (CEA cell adhesion molecule 8)
- ACTN4 (actinin alpha 4)
- ARID1A (AT-rich interaction domain 1A)
- VAV1 (vav guanine nucleotide exchange factor 1)
- IDH1 (isocitrate dehydrogenase (NADP(+)) 1)
- TNFRSF14 (TNF receptor superfamily member 14)
- SLC29A1 (solute carrier family 29 member 1 (Augustine blood group))
- E2F1 (E2F transcription factor 1)
- PTN (pleiotrophin)
- BCL10 (BCL10 immune signaling adaptor)
- RAC2 (Rac family small GTPase 2)
- CLDN4 (claudin 4)
- KRT7 (keratin 7)
- FOXP3 (forkhead box P3)
- RRM1 (ribonucleotide reductase catalytic subunit M1)
- NR1I2 (nuclear receptor subfamily 1 group I member 2)
- LGALS7 (galectin 7)
- CD34 (CD34 molecule)
- MSLN (mesothelin)
- MUC6 (mucin 6, oligomeric mucus/gel-forming (gene/pseudogene))
- STX2 (syntaxin 2)
- CHGA (chromogranin A)
- KLF4 (KLF transcription factor 4)
- CREBBP (CREB binding lysine acetyltransferase)
- CS (citrate synthase)
- CD86 (CD86 molecule)
- SPINK1 (serine peptidase inhibitor Kazal type 1)
- ERBB2 (erb-b2 receptor tyrosine kinase 2)
- ANXA2 (annexin A2)
- TIA1 (TIA1 cytotoxic granule associated RNA binding protein)
- EZR (ezrin)
- SYP (synaptophysin)
- BCL2L1 (BCL2 like 1)
- FGF2 (fibroblast growth factor 2)
- DNTT (DNA nucleotidylexotransferase)

Set: pancreatic ductal carcinoma
A pancreatic carcinoma located_in the pancreatic duct. (Human Disease Ontology, DOID_3587)
